Organism: Homo sapiens
Source: miEAA, miRPathDB GO Biological process mature

microRNAs (2):
hsa-miR-191-5p, hsa-miR-205-5p

microRNA set: long-chain fatty-acyl-CoA biosynthetic process
